GO term: ribonucleoside monophosphate biosynthetic process
Species: Sus scrofa
Database: Gene Ontology annotations
Description: The chemical reactions and pathways resulting in the formation of a ribonucleoside monophosphate, a compound consisting of a nucleobase linked to a ribose sugar esterified with phosphate on the sugar.
Identifier: GO:0009156
Synonyms: ribonucleoside monophosphate anabolism; ribonucleoside monophosphate biosynthesis; ribonucleoside monophosphate formation; ribonucleoside monophosphate synthesis
Parent terms: is a nucleoside monophosphate biosynthetic process
Child terms with annotated genes: purine ribonucleoside monophosphate biosynthetic process (18); pyrimidine ribonucleoside monophosphate biosynthetic process (9); FMN biosynthetic process (1)
Aspect: biological process
Evidence codes: IEA electronic annotation

Genes annotated directly (2):
- PRPS1 (phosphoribosyl pyrophosphate synthetase 1): involved in, IEA
- PRPS2 (phosphoribosyl pyrophosphate synthetase 2): involved in, IEA

Further genes annotated to more specific terms (28):
- ADK (adenosine kinase)
- GMPS (guanine monophosphate synthase)
- AMPD2 (adenosine monophosphate deaminase 2)
- ADSS1 (adenylosuccinate synthase 1)
- IMPDH1 (inosine monophosphate dehydrogenase 1)
- IMPDH2 (inosine monophosphate dehydrogenase 2)
- AMPD1 (adenosine monophosphate deaminase 1)
- ATIC (5-aminoimidazole-4-carboxamide ribonucleotide formyltransferase/IMP cyclohydrolase)
- UPP1 (uridine phosphorylase 1)
- DHODH (dihydroorotate dehydrogenase (quinone))
- AMPD3 (adenosine monophosphate deaminase 3)
- UPP2 (uridine phosphorylase 2)
- ADA (adenosine deaminase)
- ADSS2 (adenylosuccinate synthase 2)
- HPRT1 (hypoxanthine phosphoribosyltransferase 1)
- PAICS (phosphoribosylaminoimidazole carboxylase and phosphoribosylaminoimidazolesuccinocarboxamide synthase)
- UCK1 (uridine-cytidine kinase 1)
- ADSL (adenylosuccinate lyase)
- NUDT2 (nudix hydrolase 2)
- RFK (riboflavin kinase)
- UCKL1 (uridine-cytidine kinase 1 like 1)
- APRT (adenine phosphoribosyltransferase)
- PPAT (phosphoribosyl pyrophosphate amidotransferase)
- UMPS (uridine monophosphate synthetase)
- CDA (cytidine deaminase)
- CAD (carbamoyl-phosphate synthetase 2, aspartate transcarbamylase, and dihydroorotase)
- UCK2 (uridine-cytidine kinase 2)
- GART (phosphoribosylglycinamide formyltransferase, phosphoribosylglycinamide synthetase, phosphoribosylaminoimidazole synthetase)
